intellectual developmental disorder, X-linked 96
Homo sapiens, GenCC gene-disease validity submissions

Identifier: MONDO:0010429

Genes (1):
- SYP (synaptophysin): limited (x-linked, Ambry Genetics); limited (x-linked, Illumina) PMID:19377476 PMID:23966691; limited (x-linked, Labcorp Genetics (formerly Invitae)) PMID:19377476 PMID:23966691; strong (x-linked, PanelApp Australia) PMID:19377476 PMID:23966691; 1 more
